HOXA6 (homeobox A6) (part 2 of 2)
Homo sapiens, GTRD 20.06

Method: at least one ChIP-seq meta-cluster of the factor in the promoter, -1000 to +100 bp from the transcription start site

Bound genes, continued:
L3MBTL2, LACTB, LACTB2-AS1, LAD1, LAMA3, LAMB1, LAMC2, LAMP1, LAMTOR1, LAMTOR3, LAMTOR4, LAMTOR5, LAMTOR5-AS1, LANCL1, LAP3, LARP1, LARP1B, LARP7, LARS1, LARS2, LAS1L, LATS1, LBX2, LCA5, LCA5L,
LCDR, LCLAT1, LDB1, LDHB, LDLR, LDLRAP1, LEMD2, LENG1, LENG8, LENG8-AS1, LEO1, LEPROTL1, LETM2, LGMN, LGR4, LIG4, LIMA1, LIMS1, LIN37, LIN52, LINC00112, LINC00240, LINC00339, LINC00466, LINC00479,
LINC00513, LINC00552, LINC00629, LINC00652, LINC00667, LINC00869, LINC00896, LINC00910, LINC00933, LINC00941, LINC00957, LINC01003, LINC01012, LINC01089, LINC01091, LINC01133, LINC01144, LINC01275, LINC01347, LINC01409, LINC01411, LINC01504, LINC01547, LINC01559, LINC01572,
LINC01635, LINC01671, LINC01750, LINC01767, LINC01778, LINC01806, LINC01970, LINC01972, LINC02028, LINC02166, LINC02168, LINC02202, LINC02288, LINC02321, LINC02323, LINC02356, LINC02453, LINC02482, LINC02541, LINC02569, LINC02615, LINC02633, LINC02709, LINC02739, LINC02756,
LINC02846, LINC02851, LINC02980, LINC03009, LINC03011, LINC03040, LINC03064, LINC03100, LINC03146, LIPE, LITAF, LIX1L, LIX1L-AS1, LLGL2, LLPH, LLPH-DT, LMAN1L, LMAN2, LMAN2L, LMBR1L, LMCD1, LMF2, LMNA, LMNTD2, LMO4,
LMO7, LMO7-AS1, LMTK2, LNCOC1, LNP1, LNPK, LOC100130612, LOC100289230, LOC100422399, LOC100507250, LOC100652758, LOC101927495, LOC101927572, LOC101928053, LOC101928450, LOC101929566, LOC101929609, LOC105274304, LOC105369147, LOC105370103, LOC105370532, LOC105370921, LOC105371083, LOC105372165, LOC105372295,
LOC105373888, LOC107986277, LOC122526780, LOC124900339, LOC124900562, LOC124901449, LOC124902280, LOC124902453, LOC124902769, LOC124903031, LOC124903629, LOC124903667, LOC124903931, LOC124904695, LOC124904795, LOC124904890, LOC124904917, LOC124906712, LOC127814295, LOC284788, LOC388282, LOH12CR2, LONP1, LONP2, LONRF3,
LOXL3, LPCAT1, LRCH3, LRCH4, LRFN4, LRIF1, LRIG2, LRIG2-DT, LRP2BP, LRP3, LRP4-AS1, LRP6, LRPAP1, LRPPRC, LRR1, LRRC27, LRRC28, LRRC42, LRRC49, LRRC51, LRRC59, LRRC73, LRRC74B, LRRC75B, LRRC78P,
LRRC8A, LRRC8C-DT, LRRC8D, LRRC8E, LRRN2, LRWD1, LSG1, LSM1, LSM10, LSM11, LSM2, LSM4, LSM5, LSM7, LSR, LTB4R2, LTBP3, LTBP4, LTN1, LUC7L2, LUC7L3, LURAP1L-AS1, LUZP1, LYAR, LYPD5,
LYPLA1, LYRM1, LYRM2, LYRM7, LYSET, LYSMD3, LYSMD4, LZIC, LZTFL1, LZTR1, LZTS3, MACC1, MACO1, MACROD2, MAD1L1, MAD2L1BP, MAEA, MAF1, MAFF, MAFG, MAFTRR, MAGI1, MAGI3, MAGIX, MAGOHB,
MAGT1, MALSU1, MALT1, MAML1, MAML3, MAMLD1, MAN2A2, MAP1A, MAP1LC3A, MAP1LC3B, MAP1LC3B2, MAP1S, MAP2K1, MAP2K2, MAP2K3, MAP2K4P1, MAP2K7, MAP3K1, MAP3K11, MAP3K12, MAP3K14, MAP3K2, MAP3K2-DT, MAP3K3, MAP3K7,
MAP3K9, MAP3K9-DT, MAP4K1, MAP4K1-AS1, MAP4K3, MAP4K3-DT, MAPK1, MAPK10, MAPK9, MAPK9-DT, MAPKAP1, MAPRE2, MARCHF2, MARCHF3, MARCHF6, MARCHF6-DT, MARCHF9, MARF1, MARK1, MARK4, MARS1, MARVELD2, MAST3, MAST4, MATCAP1,
MATCAP2, MAU2, MAX, MAZ, MBD1, MBD4, MBD5, MBLAC2, MBOAT1, MBOAT2, MBOAT7, MBTD1, MBTPS2, MCC, MCCC1, MCCC2, MCF2L2, MCFD2, MCM2, MCM3, MCM3AP, MCM3AP-AS1, MCM5, MCM6, MCM7,
MCM9, MCMBP, MCOLN1, MCOLN2, MCRIP2, MCTS2, MDC1, MDFI, MDH1, MDH1B, MDH2, MDM2, MDN1, MDP1, MEA1, MEAK7, MECOM, MECP2, MECR, MED1, MED10, MED14, MED18, MED19, MED23,
MED24, MED25, MED26, MED29, MED30, MED7, MED8, MEF2A, MEF2C, MEIS1, MEIS2, MELK, MEN1, MERTK, MET, METAP1, METAP2, METTL13, METTL15, METTL17, METTL18, METTL21A, METTL25, METTL25B, METTL26,
METTL2A, METTL2B, METTL3, METTL5, METTL6, METTL8, MEX3A, MEX3B, MEX3C, MFAP1, MFAP3, MFF, MFF-DT, MFGE8, MFN1, MFSD12, MGAT5, MGME1, MGRN1, MGST2, MGST3, MIA3, MIB1, MIB2, MICB,
MICOS13, MICU1, MICU2, MIDEAS, MIDN, MIER1, MIER2, MIF, MIF4GD, MIF4GD-DT, MIGA1, MIIP, MILIP, MIMS1, MINDY3, MIPEPP3, MIR1284, MIR1302-3, MIR153-1, MIR1538, MIR191, MIR22HG, MIR3124, MIR3143, MIR3178,
MIR3181, MIR3188, MIR320A, MIR3613, MIR3659HG, MIR375, MIR378A, MIR378D2HG, MIR3912, MIR3913-1, MIR4434, MIR4453HG, MIR4470, MIR4479, MIR4482, MIR4505, MIR4512, MIR4515, MIR4659B, MIR4727, MIR4757, MIR4783, MIR4999, MIR5087, MIR5091,
MIR5188, MIR5588, MIR5695, MIR5700, MIR638, MIR6790, MIR7845, MIR8059, MIR933, MIRLET7I, MIRLET7IHG, MIS18BP1, MITD1, MIX23, MKI67, MKKS, MKLN1, MKLN1-AS, MKNK1, MKNK2, MKRN1, MLF2, MLH1, MLH3, MLKL,
MLLT1, MLLT3, MLX, MLXIP, MMADHC, MMP11, MND1, MNT, MNX1, MOB1A, MOB1B, MOB3C, MOB4, MOCS3, MOGAT3, MOGS, MOK, MON1A, MON1B, MON2, MORC2, MORN2, MORN3, MORN4, MOSPD3,
MPDU1-AS1, MPG, MPHOSPH6, MPI, MPLKIP, MPND, MPP2, MPPE1, MPV17L, MPV17L2, MPZL1, MPZL3, MR1, MRAS, MRE11, MRFAP1L2, MRI1, MRM3, MRNIP-DT, MROCKI, MROH8, MRPL1, MRPL13, MRPL15, MRPL16,
MRPL17, MRPL18, MRPL19, MRPL2, MRPL20-AS1, MRPL21, MRPL3, MRPL30, MRPL32, MRPL33, MRPL34, MRPL37, MRPL41, MRPL43, MRPL44, MRPL45, MRPL46, MRPL47, MRPL49, MRPL50, MRPL51, MRPL53, MRPL55, MRPL57, MRPS10,
MRPS11, MRPS16, MRPS17, MRPS18A, MRPS18B, MRPS18C, MRPS21, MRPS22, MRPS23, MRPS24, MRPS25, MRPS27, MRPS28, MRPS30, MRPS30-DT, MRPS31P5, MRPS34, MRPS5, MRRF, MRS2, MRTFA, MSANTD4, MSH2, MSH5, MSH5-SAPCD1,
MSL3P1, MSRB2, MST1, MSTO1, MSX1, MT-TP, MT1X, MT2A, MTAP, MTARC2, MTBP, MTCH2, MTCL1, MTERF1, MTERF2, MTERF3, MTERF4, MTFR2, MTG1, MTHFD1L, MTHFD2L, MTIF2, MTLN, MTMR12, MTMR14,
MTMR4, MTMR9, MTMR9LP, MTO1, MTOR, MTPN, MTR, MTRES1, MTRF1, MTRF1L, MTRR, MTTP, MTURN, MTX3, MUC1, MUC13, MVB12A, MVD, MX1, MXD1, MXD4, MXI1, MYBPC1, MYCBP, MYCL,
MYH10, MYH14, MYH9, MYH9-DT, MYL11, MYL12-AS1, MYL12A, MYL12B, MYL5, MYL6, MYL6B, MYL6B-AS1, MYLIP, MYO15B, MYO1C, MYO1E, MYO5C, MYO7B, MYOF, MYOM2, MYORG, MZF1, MZT1, MZT2B, N4BP1,
N4BP2, NAA20, NAA25, NAA60, NAB1, NABP1, NABP2, NACAD, NADK, NADK2, NAGK, NAGLU, NAGPA, NAIF1, NANS, NAP1L4, NARF, NARF-AS2, NARS1, NASP, NATD1, NAV1, NAXE, NBAS, NBDY,
NBEAL2, NBN, NBPF1, NBPF25P, NBPF3, NBR1, NBR2, NCAPD2, NCAPD3, NCAPG, NCAPH2, NCBP2, NCBP2AS2, NCDN, NCK1, NCK1-DT, NCKAP5L, NCLN, NCOA2, NCOA3, NCOA6, NCOA7, NCOR2, NCSTN, NDE1,
NDFIP2, NDFIP2-AS1, NDOR1, NDRG2, NDRG3, NDUFA10, NDUFA12, NDUFA13, NDUFA2, NDUFA5, NDUFA6-DT, NDUFA7, NDUFA9, NDUFAB1, NDUFAF1, NDUFAF3, NDUFAF4, NDUFAF6, NDUFAF7, NDUFAF8, NDUFB1, NDUFB10, NDUFB2, NDUFB2-AS1, NDUFB3,
NDUFB5, NDUFB7, NDUFB8, NDUFC2-KCTD14, NDUFS3, NDUFS7, NDUFS8, NDUFV1, NDUFV1-DT, NDUFV3, NEAT1, NECAP1, NECTIN1, NECTIN3, NEDD4, NEDD4L, NEDD8, NEDD8-MDP1, NEK10, NEK4, NEK8, NELFA, NELFB, NELFE, NEMF,
NEMP1, NEPRO-AS1, NET1, NETO2, NEU1, NEU3, NEURL2, NF2, NFAT5, NFATC2IP, NFATC4, NFE2L1, NFE2L1-DT, NFIA, NFIC, NFIX, NFKB2, NFKBIB, NFKBIL1, NFU1, NFXL1, NFYC, NGDN, NGEF, NHEJ1,
NHLRC1, NHLRC3, NIBAN3, NICOL1, NIN, NIP7, NIPAL3, NIPSNAP2, NIT1, NKAPP1, NKILA, NKX3-1, NKX3-2, NLK, NLN, NLRC5, NMD3, NME1, NME1-NME2, NME6, NME7, NME9, NMNAT1, NMNAT3, NMRAL1,
NMT1, NMT2, NOB1, NOD1, NOL10, NOL11, NOL12, NOL6, NOL7, NOL9, NOLC1, NONO, NOP16, NOP2, NOP53, NOP58, NOP9, NOPCHAP1, NOSIP, NPC1, NPC2, NPDC1, NPHP1, NPHP3, NPHP3-ACAD11,
NPHP4, NPM1, NPNT, NPRL2, NQO1, NQO1-DT, NR1H2, NR1H3, NR2C2, NR2C2AP, NR2F2, NR3C2, NR4A2, NR4A3, NR5A2, NRAV, NRBP1, NRDC, NREP, NRIP3-DT, NRL, NRM, NRP1, NRP2, NRXN2,
NRXN3, NSA2, NSD2, NSDHL, NSFL1C, NSL1, NSUN3, NT5C3A, NTHL1, NUB1, NUBP2, NUCB1, NUCB2, NUCLEOLIN, NUDC, NUDCD3, NUDT2, NUDT21, NUDT22, NUDT3, NUDT4, NUDT5, NUDT7, NUDT8, NUDT9,
NUF2, NUFIP1, NUFIP2, NUMA1, NUMBL, NUP107, NUP133, NUP153, NUP155, NUP188, NUP214, NUP42, NUP43, NUP54, NUP58, NUP62, NUP62CL, NUP93-DT, NUP98, NUS1, NVL, NXF1, NXN, NXNL2, NXPE3,
NXT2, NYAP1, OASL, OAT, OBI1, OBSL1, OCEL1, OCIAD1, OCIAD2, OCLN, OCRL, ODAD1, ODAD4, ODF2, ODR4, OGDH, OGFOD1, OGFOD2, OGG1, OIP5-AS1, OLA1, OLFML2B, OMA1, OPLAH, OR7M1P,
ORAI1, ORC1, ORC3, ORC4, ORC5, ORMDL2, ORMDL3, OS9, OSBP, OSBP2, OSBPL10, OSBPL11, OSBPL1A, OSBPL8, OSCP1, OSGIN2, OSR2, OTUB1, OTUB2, OTUD3, OTUD5, OTUD6B, OTUD6B-AS1, OTUD7B, OXNAD1,
OXR1, OXSR1, P2RX4, P2RY2, P4HA1, P4HB, P4HTM, PABPN1, PACRG, PACRGL, PACSIN2, PACSIN3, PAF1, PAFAH1B3, PAIP2, PAIP2B, PALB2, PAM, PAN2, PANK2, PANX1, PAPSS1, PAQR4, PAQR8, PARAIL,
PARD6A, PARG, PARK7, PARL, PARP1, PARP12, PARP3, PARP6, PARP9, PASK, PATJ, PATL2, PATZ1, PAXBP1-AS1, PBK, PBRM1, PBX1, PBX2, PBXIP1, PC, PCBD1, PCBD2, PCBP1-AS1, PCBP2, PCBP4,
PCCA, PCCB, PCF11, PCGF1, PCGF2, PCGF3, PCGF3-AS1, PCGF6, PCID2, PCK1, PCLAF, PCMT1, PCMTD2, PCNP, PCNX3, PCSK4, PCTP, PCYOX1L, PCYT1A, PDCD2L, PDCD5, PDCL3, PDE4A, PDE4DIPP6, PDE6D,
PDE8A, PDGFB, PDIA3, PDIA4, PDIA6, PDK1, PDLIM7, PDP1, PDP2, PDPR2P, PDS5A, PDSS1, PDXDC1, PDXDC2P, PDXDC2P-NPIPB14P, PDZD8, PEDS1, PEDS1-UBE2V1, PEF1, PEMT, PER1, PER2, PERP, PET100, PEX1,
PEX11A, PEX12, PEX13, PEX19, PEX39, PFDN1, PFDN2, PFDN4, PFDN6, PFKM, PFN2, PFN4, PGAM5, PGAP1, PGAP2, PGAP3, PGD, PGF, PGK1, PGM3, PGP, PGS1, PHACTR4, PHAF1, PHB1,
PHB2, PHC1, PHETA1, PHETA2, PHF1, PHF12, PHF14, PHF19, PHF20, PHF20L1, PHF21A, PHF3, PHF6, PHGR1, PHIP, PHKA2, PHLDB1, PHLDB2, PHLPP1, PHOSPHO2, PHPT1, PHRF1, PHYH, PHYHIP, PI4K2A,
PIAS2, PIAS3, PIAS4, PIBF1, PICART1, PICK1, PIDD1, PIERCE2, PIF1, PIGA, PIGC, PIGG, PIGK, PIGL, PIGM, PIGN, PIGO, PIGO-AS1, PIGT, PIGU, PIH1D1, PIK3C2A, PIK3C3, PIK3CA, PIK3CA-DT,
PIK3IP1, PIK3R3, PIKFYVE, PIM1, PIM3, PIMREG, PIN1, PIN1-DT, PIN4, PINX1, PIP4K2B, PIP4K2C, PIP4P1, PIP5K1A, PIP5KL1, PIPOX, PISD, PITPNA, PITPNB, PITPNC1, PITPNM1, PITX2, PITX3, PIWIL2, PJA2,
PKIA, PKMYT1, PKN2, PKP2, PKP3, PKP4, PKP4-AS1, PLA2G12A, PLA2G15, PLA2G4E-AS1, PLA2G6, PLAA, PLAGL1, PLAGL2, PLBD2, PLCB3, PLCD1, PLCD3, PLCG1, PLCL1, PLCXD1, PLD3, PLD6, PLEK2, PLEKHA3,
PLEKHA8, PLEKHB2, PLEKHF2, PLEKHG3, PLEKHG4, PLEKHG5, PLEKHH3, PLEKHJ1, PLEKHM3, PLEKHO2, PLGRKT, PLIN3, PLK3, PLOD1, PLOD3, PLPBP, PLPP5, PLSCR4, PLTP, PLXDC1, PLXNB1, PLXND1, PMEL, PMEPA1, PMF1,
PMF1-BGLAP, PMPCA, PMPCB, PMS2CL, PMS2P3, PNKD, PNKP, PNO1, PNPLA3, PNPLA4, PNPLA7, PNPLA8, PNPT1, PNRC1, PNRC1-DT, PNRC2, POC1A, POC5, POFUT2, POGLUT2, POLA1, POLB, POLD2, POLD3, POLD4,
POLE, POLE3, POLE4, POLG, POLG-DT, POLG2, POLL, POLM, POLR1A, POLR2C, POLR2D, POLR2E, POLR2F, POLR2G, POLR2H, POLR2I, POLR2J3-UPK3BL2, POLR2J4, POLR2L, POLR3C, POLR3D, POLR3G, POLR3GL, POLR3K, POLRMT,
POM121, POM121C, POMGNT1, POMK, POMT2, POP4, POP5, POP7, POU2AF3, POU3F1, POU3F2, PPARA, PPARG, PPCDC, PPFIA1, PPFIA3, PPFIBP2, PPHLN1, PPIA, PPIE, PPIG, PPIL2, PPIP5K2, PPM1F, PPM1H,
PPM1K, PPM1K-DT, PPM1N, PPP1CC, PPP1R10, PPP1R12B, PPP1R12C, PPP1R1B, PPP1R2, PPP1R35-AS1, PPP1R37, PPP1R3D, PPP1R3E, PPP1R7, PPP1R9A, PPP2CA, PPP2CB, PPP2R1A, PPP2R2A, PPP2R2D, PPP2R3B, PPP2R5A, PPP2R5B, PPP2R5D, PPP2R5E,
PPP3CB-AS1, PPP3R1, PPP4C, PPP6R2, PPRC1, PPT1, PPT2, PPT2-EGFL8, PPWD1, PRADC1, PRDM10, PRDM10-DT, PRDM2, PRDX4, PRDX6, PRELID1, PRIM1, PRKAB1, PRKAB1-AS1, PRKACA, PRKAR1B, PRKAR2A-AS1, PRKCZ, PRKCZ-DT, PRKD2,
PRKN, PRKRIP1, PRLH, PRMT1, PRMT7, PROCA1, PRORSD1P, PROSER1, PROSER3, PRPF18, PRPF31, PRPF38A, PRPF4, PRPF40A, PRPF40B, PRPH, PRPSAP1, PRPSAP2, PRR11, PRR12, PRR13, PRR14, PRR29-AS1, PRR5, PRR5L,
PRRC1, PRRC2A, PRRG1, PRRG2, PRRT1, PRRT1B, PRSS16, PRSS27, PRSS29P, PRXL2C, PSD2-AS1, PSD3, PSENEN, PSIP1, PSMA2, PSMA3, PSMA5, PSMA6, PSMB10, PSMB3, PSMB5, PSMB7, PSMB8, PSMB9, PSMC2,
PSMC3, PSMC3IP, PSMC5, PSMD1, PSMD10, PSMD13, PSMD4, PSMD5, PSME1, PSME2P3, PSME3, PSME3IP1, PSMF1, PSMG3, PSMG4, PSTK, PSTPIP2, PTBP1, PTCD2, PTCD3, PTDSS1, PTER, PTGES3L, PTGES3L-AARSD1, PTGS2,
PTOV1, PTP4A2, PTPA, PTPDC1, PTPN1, PTPN11, PTPN12, PTPN13, PTPN18, PTPN21, PTPN4, PTPRB, PTPRZ1, PTRH1, PTRHD1, PTS, PTTG1, PTTG1IP, PUDP, PUF60, PUM1, PUM2, PUM3, PURB, PUS10,
PWWP2A, PXMP2, PXN-AS1, PXYLP1, PYCR2, PYGO2, PYROXD1, PYROXD2, QARS1, QPCTL, QRICH1, QRSL1, QTGAL, QTRT1, QTRT2, R3HCC1, R3HDM1, R3HDM4, R3HDML-AS1, RAB11A, RAB11B, RAB11B-AS1, RAB11FIP4, RAB11FIP5, RAB13,
RAB14, RAB18, RAB22A, RAB23, RAB24, RAB25, RAB29, RAB30, RAB30-DT, RAB39A, RAB3A, RAB40B, RAB43, RAB4A, RAB5A, RAB5B, RAB6A, RAB6B, RAB7A, RAB7B, RAB8A, RAB9A, RABGAP1, RABL6, RACGAP1,
RACK1, RAD23B, RAD51AP2, RAD51C, RAD51D, RAD54L, RAD9A, RAET1L, RALBP1, RALGAPA1, RALGAPA2, RALGDS, RAMAC, RANBP10, RANBP17, RANBP2, RANGRF, RAP1A, RAP1GAP, RAP2B, RAPGEFL1, RAPH1, RARA, RARG, RARS1,
RARS2, RASA1, RASGRF2, RASL11A, RASL11B, RASSF4, RASSF7, RB1, RB1CC1, RBBP5, RBCK1, RBL1, RBM12B, RBM12B-DT, RBM14, RBM14-RBM4, RBM15, RBM15B, RBM18, RBM22, RBM23, RBM27, RBM27-POU4F3, RBM39, RBM4,
RBM42, RBM45, RBM48, RBM8A, RBPMS, RBPMS-AS1, RC3H2, RCAN1, RCC1, RCC1L, RCC2, RCHY1, RCL1, RCN2, RCOR3, RDH10-AS1, RDH11, RDH13, RDH14, RDM1P5, RECQL, RECQL5, REEP6, RELA, RELCH,
REPIN1, REPS1, RER1, RERE, RETSAT, REV1, REV3L, REX1BD, RFC2, RFC3, RFC4, RFC5, RFESD, RFWD3, RFX1, RFX2, RFX5, RFXANK, RGL2, RGMB, RGMB-AS1, RGS3, RGS5, RGS9, RGS9BP,
RHBDD1, RHBDD3, RHCE, RHEB, RHEBL1, RHOA, RHOC, RHOF, RHOQ, RHPN1, RHPN1-AS1, RIBC1, RIC8B, RICTOR, RIMKLB, RIMOC1, RING1, RIOK3, RIOX1, RIPK1, RIPK4, RLF, RMC1, RMDN1, RMDN2,
RMDN3, RMI1, RMI2, RMND5A, RMND5B, RMP64, RMRP, RN7SKP114, RN7SKP175, RN7SL181P, RN7SL2, RN7SL30P, RN7SL346P, RN7SL653P, RN7SL832P, RNA5SP21, RNASEH1, RNASEH1-DT, RNASEH2A, RNASEH2C, RNASET2, RND1, RND3, RNF10, RNF103,
RNF103-CHMP3, RNF11, RNF115, RNF121, RNF126, RNF13, RNF130, RNF135, RNF139, RNF139-DT, RNF14, RNF141, RNF145, RNF157-AS1, RNF166, RNF168, RNF186-AS1, RNF187, RNF19A, RNF19B, RNF2, RNF213-AS1, RNF216, RNF216P1, RNF24,
RNF26, RNF32, RNF32-DT, RNF4, RNF43, RNF44, RNF5, RNF6, RNF8, RNFT1, RNFT1-DT, RNMT, RNPEP, RNPS1, RNU2-17P, RNU4-2, RNU6-1301P, RNU6-7, RNU6-92P, RNU7-27P, RNVU1-19, RNVU1-21, RNVU1-22, RNVU1-3, RNVU1-4,
RNVU1-6, RNY1, RO60, ROBO3, ROGDI, RP2, RPA1, RPA2, RPAP1, RPAP2, RPF2, RPGR, RPGRIP1L, RPH3AL, RPL14, RPL18A, RPL22, RPL23, RPL24, RPL26, RPL27A, RPL28, RPL3, RPL32, RPL32P3,
RPL34, RPL34-DT, RPL35, RPL36, RPL36AL, RPL37, RPL37A, RPL37A-DT, RPL38, RPL39L, RPL6, RPL7L1, RPL7L1P8, RPL7P30, RPLP0, RPLP2, RPN1, RPN2, RPP21, RPP40, RPRD1A, RPRD1B, RPS11, RPS14, RPS15,
RPS15AP11, RPS18, RPS19, RPS19BP1, RPS20, RPS25, RPS27, RPS28, RPS29, RPS3, RPS6KA1, RPS6KA2, RPS6KB1, RPS6KC1, RPS7, RPS8, RPS9, RPSA, RPSAP31, RPTOR, RPUSD1, RPUSD2, RPUSD3, RPUSD4, RRAGA,
RRAGC, RRAGC-DT, RRAGD, RRBP1, RRM1, RRM2, RRM2B, RRN3, RRP15, RRP7A, RRP9, RRS1, RRS1-DT, RSF1, RSL1D1, RSL24D1, RSPH1, RSPH1-DT, RSPH14, RSPH3, RSPH4A, RSPRY1, RSRC1, RSRP1, RSU1,
RTCA, RTCB, RTEL1, RTEL1-TNFRSF6B, RTF2, RTKN, RTL10, RTN2, RTN4IP1, RTN4RL1, RTTN, RUBCN, RUFY1, RUMY1, RUNDC1, RUNDC3B, RUNX2, RUSC2, RUVBL2, RWDD2A, RWDD2B, RXYLT1, RYK, S100A16, S100A2,
SAAL1, SACK1D, SACK1E, SACK1F, SACM1L, SAMD12, SAMD13, SAP130, SAP18, SAP30BP, SAP30L, SAP30L-AS1, SAPCD2, SAR1B, SARM1, SARNP, SART1, SASS6, SAT2, SATB2, SAV1, SAXO1, SAXO3, SAXO6, SAYSD1,
SBDS, SBF2-AS1, SBNO1, SBNO1-AS1, SCAF1, SCAF11, SCAF8, SCAI, SCAMP1, SCAMP2, SCAMP3, SCAMP5, SCAND1, SCAP, SCARB2, SCARF2, SCIRT, SCLT1, SCOC, SCRN2, SCYL3, SDAD1, SDAD1P1, SDCBP2, SDE2,
SDF2, SDF2L1, SDHAF1, SDHAF2, SDHAF3, SDHB, SDHC, SDHD, SEC14L1, SEC14L2, SEC14L5, SEC16A, SEC1P, SEC22A, SEC22C, SEC23B, SEC24C, SEC24D, SEC31A, SEC61A1, SEC61G, SEC61G-DT, SECISBP2, SECISBP2L, SECTM1,
SEL1L2, SELENOO, SELENOOLP, SELENOP, SELENOS, SELENOW, SEMA3B, SEMA3G, SEMA4B, SEMA4D, SEMA5A, SEMA6A, SENP1, SENP2, SENP5, SEPHS1, SEPTIN10, SEPTIN5, SEPTIN7P1, SEPTIN7P13, SEPTIN7P2, SEPTIN7P9, SEPTIN8, SERBP1, SERF2,
SERGEF, SERHL2, SERINC2, SERINC4, SERP1, SERPINB6, SERPINB8, SERPINH1, SERTAD2, SESN2, SESN3, SETD1A, SETD1B, SETD2, SETD3, SETD5, SETDB1, SF1, SF3A1, SF3A2, SF3A3, SF3B2, SF3B3, SF3B5, SF3B6,
SFMBT1, SFR1, SFSWAP, SFT2D1, SFXN4, SFXN5, SGF29, SGK1, SGK2, SGK3, SGMS2, SGO1, SGSM2, SGSM3, SH2B1, SH2B2, SH2D2A, SH2D6, SH2D7, SH3BGR, SH3BGRL2, SH3BP5L, SH3D19, SH3KBP1, SH3PXD2A-AS1,
SH3RF2, SH3YL1, SHARPIN, SHB, SHBG, SHC4, SHCBP1, SHISA5, SHKBP1, SHLD1, SHPRH, SHROOM3, SIAH1, SIAH2, SIDT2, SIGIRR, SIK3, SIKE1, SIN3B, SIPA1L1, SIRAL1, SIRAL2, SIRT2, SIRT3, SIRT4,
SIRT5, SIRT6, SIX4, SIX5, SKA1, SKA2, SKA3, SKAP2, SKIC2, SKIC8, SKP1, SLC10A7, SLC11A2, SLC12A6, SLC12A8, SLC12A9, SLC12A9-AS1, SLC15A4, SLC16A10, SLC16A3, SLC17A1, SLC17A5, SLC19A2, SLC1A3, SLC22A7,
SLC23A1, SLC24A1, SLC25A1, SLC25A12, SLC25A16, SLC25A17, SLC25A19, SLC25A22, SLC25A23, SLC25A25, SLC25A28, SLC25A3, SLC25A32, SLC25A33, SLC25A35, SLC25A36, SLC25A37, SLC25A39, SLC25A4, SLC25A42, SLC25A46, SLC25A51, SLC25A53, SLC25A6, SLC26A2,
SLC27A1, SLC27A3, SLC27A5, SLC28A2-AS1, SLC29A3, SLC2A1, SLC2A1-DT, SLC2A11, SLC2A12, SLC2A14, SLC2A4, SLC2A6, SLC2A8, SLC30A1, SLC30A9, SLC31A1, SLC33A1, SLC33A2, SLC35A4, SLC35B1, SLC35C1, SLC35D1, SLC35D3, SLC35D4, SLC35E1,
SLC35F2, SLC35F5, SLC35G1, SLC36A1, SLC36A4, SLC37A4, SLC38A6, SLC38A7, SLC39A1, SLC39A3, SLC39A6, SLC39A7, SLC39A8, SLC39A9, SLC40A1, SLC41A1, SLC43A2, SLC44A1, SLC44A3, SLC44A3-AS1, SLC45A3, SLC4A11, SLC4A1AP, SLC4A7, SLC52A3,
SLC5A2, SLC60A1, SLC68A1, SLC71A2, SLC7A6, SLC7A6OS, SLC9A1, SLC9A7, SLCO2B1, SLCO4A1, SLCO5A1, SLF2, SLIRP-OT1, SLTM, SLU7, SLX4, SLX4IP, SLX9, SMAD2, SMAD3, SMAGP, SMAP1, SMARCA2, SMARCA4, SMARCAD1,
SMARCAD1-DT, SMARCAL1, SMARCC1, SMARCD2, SMC1A, SMCHD1, SMCO4, SMG1, SMG1P3, SMG1P5, SMG5, SMG8, SMIM15, SMIM2-AS1, SMIM30, SMIM31, SMIM7, SMPD4, SMTN, SMYD3, SMYD4, SNAI3-AS1, SNAP23, SNAP25-AS1, SNAP47,
SNAPC3, SNAPC5, SNAPIN, SNF8, SNHG10, SNHG11, SNHG12, SNHG19, SNHG3, SNHG32, SNHG33, SNHG5, SNIP1, SNORA13, SNORA16A, SNORA21, SNORD118, SNORD15A, SNORD43, SNORD48, SNORD54, SNORD55, SNORD60, SNORD95, SNRNP25,
SNRNP27, SNRNP40, SNRNP70, SNRPA, SNRPA1, SNRPA1-DT, SNRPB, SNRPB2, SNRPD2, SNRPD3, SNRPE, SNRPF, SNRPF-DT, SNRPG, SNU13, SNX10-AS1, SNX11, SNX13, SNX15, SNX16, SNX2, SNX24, SNX25P1, SNX27, SNX3,
SNX30, SNX30-DT, SNX5, SNX6, SOAT1, SOCS1, SOCS2, SOCS4, SOCS7, SOD1, SOD2, SORD2P, SORT1, SOS1, SOWAHC, SOX2-OT, SP1, SP2, SP3, SP4, SP7, SP8, SPACA5, SPACA9, SPAG1,
SPAG16, SPAG5, SPAG7, SPAG9, SPAST, SPATA17, SPATA20, SPATA24, SPATA2L, SPATA4, SPATA6, SPATA6L, SPATA7, SPATS2L, SPC24, SPC25, SPCS1, SPCS2, SPCS3, SPEF2, SPEN, SPG11, SPINT1, SPINT1-AS1, SPINT2,
SPNS1, SPOP, SPOUT1, SPPL2B, SPRED1, SPRTN, SPRYD3, SPRYD4, SPSB1, SPSB3, SPTLC1, SPTLC2, SPTY2D1, SQLE, SQLE-DT, SQSTM1, SRA1, SRCIN1, SRD5A3-AS1, SREBF1, SREBF2, SRGAP1, SRGAP2, SRGAP3, SRI,
SRM, SRP14, SRP14-DT, SRP19, SRP54, SRP9, SRPK1, SRPRA, SRPRB, SRRD, SRRM1, SRRM5, SRRT, SRSF1, SRSF11, SRSF3, SRSF5, SRSF6, SRSF9, SSBP1, SSBP2, SSNA1, SSR2, SSR3, SSR4P1,
ST13, ST20, ST20-MTHFS, ST3GAL2, ST3GAL3, ST3GAL4, ST3GAL5, STAG2, STAG3L5P, STAM2, STAMBP, STAP2, STARD10, STARD3NL, STARD4, STARD5, STAT1, STAT2, STAU1, STAU2, STC2, STEAP1, STIL, STIM1, STIM2,
STIM2-AS1, STIP1, STK10, STK11, STK11IP, STK16, STK17B, STK32C, STK35, STK36, STK38L, STK4, STK4-DT, STK40, STMN3, STMP1, STN1, STOML2, STPG1, STPG3-AS1, STRADB, STRIP2, STT3A, STT3A-AS1, STT3B,
STX10, STX12, STX16, STX16-NPEPL1, STX2, STX3, STX5-DT, STX7, STXBP2, STXBP5-AS1, STYK1, STYX, STYXL1, SUB1, SUCLG1, SUCO, SUDS3, SUGCT, SUGP1, SUGP2, SUGT1P3, SULF2, SULT1A1, SULT1C2, SULT2B1,
SULT6B1, SUMF2, SUN1, SUN2, SUPT20H, SUPT5H, SUPT6H, SUPT7L, SUPV3L1, SURF6, SVIP, SWI5, SWSAP1, SYAP1, SYBU, SYCE1L, SYCE2, SYCE3, SYK, SYN2, SYNCRIP, SYNGR2, SYNJ1, SYNJ2BP, SYNJ2BP-COX16,
SYPL1, SYS1, SYS1-DBNDD2, SYT11, SYT12, SYT7, SYVN1, SZRD1, SZT2, TAB2, TACC3, TACO1, TADA2B, TADA3, TAF10, TAF11, TAF13, TAF1A, TAF1A-AS1, TAF1B, TAF1C, TAF1D, TAF4B, TAF5, TAF6,
TAF8, TAFA2, TAGAP-AS1, TAGLN2, TAMM41, TANGO2, TAOK1, TAOK2, TARDBP, TARS2, TAS1R1, TASOR, TASP1, TAT-AS1, TATDN2, TATDN3, TBC1D10B, TBC1D13, TBC1D16, TBC1D22A, TBC1D22B, TBC1D23, TBC1D32, TBC1D4, TBC1D8B,
TBCB, TBCCD1, TBCD, TBK1, TBL1X, TBL1XR1, TBL2, TBL3, TBX3, TBX6, TCAIM, TCEA2, TCEANC2, TCERG1, TCF19, TCF3, TCF7L1, TCFL5, TCIRG1, TCP1, TCP11L2, TCTN1, TCTN3, TDG, TDRD3,
TDRKH, TDRKH-AS1, TEAD4, TECPR1, TECPR2, TECR, TEDC1, TEDC2, TEF, TEFM, TELO2, Telomerase-vert, TENT2, TEPSIN, TERC, TERF1, TERF2, TESC, TESK2, TESMIN, TEX14, TEX2, TEX22, TEX264, TEX38,
TFAP2A, TFAP2E, TFB2M, TFCP2, TFDP1, TFDP2, TFE3, TFG, TFIP11, TFIP11-DT, TFPT, TGFA, TGFB1I1, TGIF1, TGOLN2, TGS1, THADA, THAP1, THAP10, THAP11, THAP12, THAP3, THAP4, THAP6, THAP7,
THAP7-AS1, THAP8, THAP9, THAP9-AS1, THBS4, THEM4, THEM6, THG1L, THSD4, THTPA, THUMPD1, THUMPD3, THUMPD3-AS1, THYN1, TIA1, TIAL1, TICAM1, TICRR, TIGD1, TIGD4, TIGD6, TIGD7, TIMM10, TIMM10B, TIMM17A,
TIMM22, TIMM23B, TIMM44, TIMM8B, TIMM9, TIMMDC1, TINF2, TIPE1, TIPIN, TK1, TLE3, TLE4, TLE6, TM2D1, TM2D2, TM2D3, TM4SF4, TM7SF2, TM7SF3, TM9SF4, TMA7, TMBIM1, TMBIM4, TMBIM6, TMC1,
TMC4, TMCC2, TMCO1, TMCO6, TMED10, TMED7, TMED7-TICAM2, TMED9, TMEM101, TMEM102, TMEM11, TMEM11-DT, TMEM120A, TMEM120B, TMEM125, TMEM127, TMEM128, TMEM129, TMEM131, TMEM147, TMEM147-AS1, TMEM14A, TMEM160, TMEM161A, TMEM164,
TMEM165, TMEM167A, TMEM167B, TMEM167B-DT, TMEM169, TMEM170A, TMEM170B, TMEM175, TMEM179B, TMEM18, TMEM18-DT, TMEM183A, TMEM184C, TMEM191A, TMEM198, TMEM198B, TMEM203, TMEM204, TMEM208, TMEM216, TMEM217, TMEM218, TMEM223, TMEM232, TMEM234,
TMEM237, TMEM238L, TMEM242, TMEM248, TMEM253, TMEM268, TMEM30A-DT, TMEM35B, TMEM38A, TMEM39A, TMEM39B, TMEM44, TMEM45A, TMEM50B, TMEM53, TMEM59, TMEM64, TMEM65, TMEM67, TMEM68, TMEM69, TMEM70, TMEM79, TMEM87B, TMEM9,
TMEM94, TMLHE, TMOD1, TMPO, TMPOP2, TMPRSS4, TMTC4, TMUB2, TMX1, TMX2, TMX2-CTNND1, TMX3, TNFAIP3, TNFAIP8, TNFRSF10A, TNFRSF10A-DT, TNFRSF19, TNFSF9, TNKS, TNRC18, TNRC6B, TNRC6C, TNS3, TOGARAM1, TOLLIP,
TOM1L2, TOMM22, TOMM40, TOMM40L, TOMM5, TOMM6, TOMM7, TOMM70, TOP1MT, TOP2A, TOP2B, TOP3B, TOR1A, TOR1AIP2, TOR1B, TOR3A, TOR4A, TP53BP1, TP53BP2, TP53I3, TP53INP2, TP53RK, TP53TG1, TPCN1, TPCN2,
TPD52, TPI1, TPK1, TPM2, TPM3, TPM3P9, TPM4, TPMT, TPP1, TPR, TPRA1, TPRG1L, TPRKB, TPRN, TPST1, TPX2, TRABD-AS1, TRADD, TRAF2, TRAF3IP2-AS1, TRAF7, TRAFD1, TRAIP, TRAK2, TRAM1,
TRAM2, TRAM2-AS1, TRAP1, TRAPPC1, TRAPPC10, TRAPPC12, TRAPPC14, TRAPPC3, TRAPPC4, TRAPPC9, TRDMT1, TREX2, TRIAP1, TRIB1, TRIM11, TRIM15, TRIM24, TRIM26, TRIM29, TRIM33, TRIM36, TRIM37, TRIM44, TRIM45, TRIM46,
TRIM68, TRIM69, TRIM9, TRIP10, TRIP11, TRIP4, TRIP6, TRIQK, TRIR, TRIT1, TRMT1, TRMT10A, TRMT10C, TRMT44, TRMT5, TRMT61A, TRMT61B, TRNT1, TRPT1, TRUB2, TSC1, TSC2, TSC22D4, TSEN15, TSEN2,
TSEN34, TSFM, TSGA10, TSLIG2, TSLIG3C, TSNAX, TSNAX-DISC1, TSNAX-DT, TSNAXIP1, TSPAN12, TSPAN13, TSPAN15, TSPAN17, TSPAN3, TSPAN31, TSPAN33, TSPAN4, TSPAN9, TSPYL2, TSPYL4, TSR1, TSSC4, TSSK6, TST, TTBK2,
TTC13, TTC14, TTC14-DT, TTC16, TTC19, TTC21B, TTC22, TTC23, TTC23L, TTC23L-AS1, TTC28-AS1, TTC31, TTC32, TTC39A, TTC39B, TTC4, TTC41P, TTC5, TTC7A, TTC9, TTC9-DT, TTC9C, TTF1, TTF2, TTI1,
TTK, TTLL11, TTLL12, TTLL5, TTLL7, TTLL9, TTPAL, TTTY14, TUBA1B, TUBA1C, TUBB, TUBB2A, TUBB4B, TUBD1, TUBGCP2, TUBGCP4, TUBGCP5, TUBGCP6, TUFM, TULP3, TUSC2, TUT1, TUT7, TVP23B, TWF1,
TWNK, TXK, TXLNG, TXN2, TXNDC15, TXNDC16, TXNDC17, TXNDC5, TXNDC9, TXNIP, TXNL1, TXNL4A, TXNRD1, TYK2, TYMP, TYRO3, TYSND1, TYW1, TYW1B, U2AF1L4, UBA1, UBA2, UBAC2, UBAC2-AS1, UBALD2,
UBAP1, UBAP2, UBB, UBC, UBE2A, UBE2C, UBE2D2, UBE2D3, UBE2F, UBE2F-SCLY, UBE2G2, UBE2H, UBE2K, UBE2L6, UBE2M, UBE2N, UBE2O, UBE2Q2P1, UBE2R2, UBE2S, UBE2T, UBE2V2, UBE2Z, UBE3B, UBE3C,
UBE3D, UBE4A, UBIAD1, UBL5, UBL7, UBL7-DT, UBN1, UBN2, UBOX5, UBR2, UBR4, UBR5, UBR7, UBXN1, UBXN2A, UBXN6, UBXN8, UCHL5, UCK1, UCP2, UFD1, UFD1-AS1, UFSP1, UFSP2, UGCG,
UGDH, UGDH-AS1, UGGT1, UGT8, UHMK1, UIMC1, ULBP1, ULBP3, ULK3, ULK4, UMPS, UNC13D, UNC45A, UNC5B, UNC5B-AS1, UNC93B1, UNG, UNKL, UPF2, UPK1A, UPP2, UPRT, UQCC1, UQCC4, UQCC6,
UQCR10, UQCR11, UQCRC2, UQCRQ, URB2, UROS, USF3, USP12, USP13, USP14, USP15, USP22, USP28, USP3, USP31, USP32, USP33, USP34, USP35, USP39, USP4, USP40, USP42, USP45, USP49,
USP5, USP8, USP9X, USPL1, UTP14A, UTP15, UTP18, UTP23, UTP25, UTP3, UTP4, UTP6, UTRN, UVSSA, UXS1, UXT, UXT-AS1, VAMP1, VAMP4, VAMP7, VAMP8, VANGL1, VAPA, VAPB, VARS1,
VARS2, VASH2, VCF2, VCP, VCPIP1, VCPKMT, VDAC2, VEGFA, VEZT, VGF, VGLL3, VHL, VILL, VIM, VIM-AS1, VIPAS39, VPS11, VPS13A, VPS13B, VPS13B-DT, VPS13C, VPS16, VPS26B, VPS26C, VPS33A,
VPS35L, VPS37A, VPS37B, VPS39, VPS45, VPS50, VPS52, VPS53, VPS72, VPS8, VRK3, VSIG10, VTA1, VTI1A, VTI1B, VTRNA1-1, VTRNA1-2, VWA2, VWA3B, VWA8, VWA8-AS1, VWDE, WAC, WAPL, WAPL-DT,
WARS1, WARS2, WARS2-AS1, WASF1, WASF3, WASHC3, WASHC4, WBP1, WBP11, WDCP, WDFY3, WDFY3-AS2, WDHD1, WDPCP, WDR1, WDR11, WDR11-DT, WDR13, WDR18, WDR24, WDR25, WDR26, WDR33, WDR36, WDR37,
WDR38, WDR4, WDR43, WDR45, WDR45B, WDR46, WDR47, WDR48, WDR5, WDR53, WDR54, WDR6, WDR62, WDR7, WDR70, WDR81, WDR82, WDR89, WDR93, WEE1, WEE2-AS1, WFS1, WHAMM, WHR1, WIPI1,
WIPI2, WNK4, WNT10A, WNT10B, WNT2B, WNT5B, WRAP73, WRNIP1, WSB2, WWOX, WWP1, WWP2, XAB2, XBP1, XNDC1N, XPNPEP1, XPNPEP3, XPO1, XRCC1, XRCC3, XRCC4, XRRA1, XTBD1, XYLB, XYLT2,
YAP1, YBEY, YBX1, YIF1A, YIPF1, YIPF5, YIPF7, YJU2, YJU2B, YKT6, YLPM1, YPEL5, YTHDC1, YTHDC2, YWHAB, YWHAH, YWHAH-AS1, YWHAQ, YWHAZ, YY1, Y_RNA, Z82244.2, Z93930.2, Z98752.4, Z99572.1,
ZBBX, ZBED5, ZBED5-AS1, ZBED6, ZBED8L, ZBTB10, ZBTB11, ZBTB18, ZBTB20, ZBTB22, ZBTB3, ZBTB4, ZBTB48, ZBTB49, ZBTB5, ZBTB7B, ZBTB7C, ZBTB8A, ZBTB9, ZC2HC1A, ZC2HC1C, ZC3H11A, ZC3H12A, ZC3H3, ZC3H7A,
ZC3HC1, ZCCHC17, ZCCHC2, ZCCHC4, ZCCHC7, ZCCHC8, ZCCHC9, ZCRB1, ZDHHC14, ZDHHC17, ZDHHC21, ZDHHC24, ZDHHC6, ZDHHC7, ZDHHC8, ZDHHC9, ZEB1, ZEB1-AS1, ZER1, ZFAND1, ZFAND4, ZFAND6, ZFHX2, ZFHX3, ZFHX3-AS1,
ZFP1, ZFP36, ZFP37, ZFP69B, ZFP90, ZFPL1, ZFTRAF1, ZFYVE1, ZFYVE21, ZFYVE26, ZFYVE28, ZGRF1, ZHX1, ZHX1-C8orf76, ZKSCAN2, ZKSCAN3, ZKSCAN4, ZKSCAN5, ZMAT3, ZMAT5, ZMIZ1-AS1, ZMPSTE24, ZMYM2, ZMYND19, ZNF107,
ZNF121, ZNF133, ZNF136, ZNF138, ZNF141, ZNF142, ZNF146, ZNF169, ZNF17, ZNF174, ZNF180, ZNF182, ZNF184, ZNF189, ZNF19, ZNF195, ZNF200, ZNF205, ZNF213, ZNF213-AS1, ZNF215, ZNF217, ZNF219, ZNF226, ZNF23,
ZNF230, ZNF230-DT, ZNF248, ZNF250, ZNF26, ZNF268, ZNF273, ZNF274, ZNF276, ZNF280D, ZNF281, ZNF282, ZNF286A, ZNF287, ZNF3, ZNF317, ZNF318, ZNF324, ZNF324B, ZNF335, ZNF341, ZNF341-AS1, ZNF343, ZNF346, ZNF354B,
ZNF37A, ZNF383, ZNF384, ZNF385A, ZNF391, ZNF395, ZNF396, ZNF397, ZNF398, ZNF407, ZNF407-AS1, ZNF410, ZNF414, ZNF426, ZNF426-DT, ZNF431, ZNF44, ZNF441, ZNF442, ZNF444, ZNF445, ZNF446, ZNF473, ZNF485, ZNF488,
ZNF500, ZNF501, ZNF510, ZNF511, ZNF511-PRAP1, ZNF519, ZNF524, ZNF526, ZNF546, ZNF554, ZNF555, ZNF557, ZNF561, ZNF561-AS1, ZNF563, ZNF565, ZNF572, ZNF576, ZNF579, ZNF584, ZNF585B, ZNF586, ZNF587B, ZNF592, ZNF593,
ZNF594, ZNF594-DT, ZNF596, ZNF597, ZNF598, ZNF599, ZNF616, ZNF621, ZNF622, ZNF623, ZNF627, ZNF639, ZNF644, ZNF652-AS1, ZNF654, ZNF664, ZNF669, ZNF672, ZNF674, ZNF674-AS1, ZNF684, ZNF687, ZNF687-AS1, ZNF688, ZNF689,
ZNF691, ZNF692, ZNF692-DT, ZNF695, ZNF696, ZNF699, ZNF700, ZNF701, ZNF703, ZNF709, ZNF713, ZNF714, ZNF718, ZNF721, ZNF740, ZNF749, ZNF75A, ZNF761, ZNF764, ZNF77, ZNF770, ZNF771, ZNF775, ZNF776, ZNF780B,
ZNF782, ZNF79, ZNF8, ZNF8-DT, ZNF8-ERVK3-1, ZNF805, ZNF81, ZNF816, ZNF816-ZNF321P, ZNF830, ZNF837, ZNF839, ZNF84, ZNF84-DT, ZNF843, ZNF862, ZNF892, ZNF92, ZNHIT1, ZNHIT3, ZNRD2, ZNRF3, ZRANB3, ZRSR2, ZSCAN16,
ZSCAN25, ZSCAN26, ZSCAN29, ZSCAN31, ZSCAN32, ZSWIM1, ZSWIM3, ZSWIM4, ZSWIM7, ZSWIM8, ZUP1, ZW10, ZWINT, ZZEF1
